# nephric duct elongation

Organism: Rattus norvegicus
Source: Gene Ontology annotations
Aspect: biological process
Evidence codes: IEA electronic annotation; ISO sequence orthology

The process in which the nephric duct grows along its axis. A nephric duct is a tube that drains a primitive kidney.

Genes annotated directly (1):
- Lhx1 (LIM homeobox 1): involved in, IEA; ISO

Identifier: GO:0035849
Parent terms: is a developmental growth involved in morphogenesis; part of nephric duct morphogenesis
